# hypogonadotropic hypogonadism 7 with or without anosmia

Organism: Xenopus laevis
Source: Alliance of Genome Resources disease annotations
Evidence codes: IEA electronic annotation

A hypogonadotropic hypogonadism that has material basis in homozygous or compound heterozygous mutation in the GNRHR gene on chromosome 4q13, sometimes in association with mutation in another gene. No patients with anosmia have been reported.

Associated genes (5):
- nsmf.S (NMDA receptor synaptonuclear signaling and neuronal migration factor S homeolog): implicated via orthology, IEA based on NSMF (Hsa)
- fgfr1.S (fibroblast growth factor receptor 1 S homeolog): implicated via orthology, IEA based on FGFR1 (Hsa)
- gnrhr.L (gonadotropin releasing hormone receptor L homeolog): implicated via orthology, IEA based on GNRHR (Hsa)
- fgfr1.L (fibroblast growth factor receptor 1 L homeolog): implicated via orthology, IEA based on FGFR1 (Hsa)
- nsmf.L (NMDA receptor synaptonuclear signaling and neuronal migration factor L homeolog): implicated via orthology, IEA based on NSMF (Hsa)

Identifier: DOID:0090078
Synonyms: GNRHR-related condition; GNRHR-RELATED DISORDERS; HH7; idiopathic hypogonadotropic hypogonadism; IHH; ISOLATED CONGENITAL HYPOGONADOTROPIC HYPOGONADISM
Parent terms: is a autosomal recessive disease; is a hypogonadotropic hypogonadism
